# TG(24:1(15Z)/22:0/18:4(6Z,9Z,12Z,15Z))

Organism: Homo sapiens
Source: Harmonizome dataset HMDB Metabolites of Enzymes
Set type: metabolite
Association: protein-metabolite associations by manual literature curation
Measurement: association by literature curation

Genes (34):
LIPA CES1 MOGAT1 CPT1A APOB PNLIPRP1 APOE APOA5 MTTP MOGAT2 PNLIP MGLL APOA1 CETP CD36 LIPG PNPLA3 LIPF CPT1B LIPE P4HB LIPC SLC27A1 CEL APOA4
MOGAT3 PNPLA4 CPT2 APOC3 PLB1 LPL DGAT2 PNLIPRP2 DGAT1

Link: http://www.hmdb.ca/metabolites/HMDB52007
